APBB1 (Homo sapiens): relations recorded in MSigDB transcription factor motif sets

APBB1 has its expression controlled by MAZ; MEIS1; MYOD1; POU1F1; REST; SF1; SMAD4; SP1; STAT5A; STAT5B; YY1; ZBTB14.